Organism: Aspergillus nidulans FGSC A4
Source: Gene Ontology annotations
Aspect: biological process
Evidence codes: IEA electronic annotation

Genes annotated directly (1):
- pim1: involved in, IEA

GO term: oxidation-dependent protein catabolic process
The chemical reactions and pathways resulting in the breakdown of a protein or peptide by hydrolysis of its peptide bonds, initiated by the oxidation of one or more amino acid residues in the protein.
Identifier: GO:0070407
Synonyms: oxidation-dependent protein breakdown; oxidation-dependent protein catabolism; oxidation-dependent protein degradation; oxidation-dependent proteolysis; oxidized protein catabolic process
Parent terms: is a modification-dependent protein catabolic process
